Organism: Homo sapiens
Source: Rat Genome Database disease ontology annotations
Evidence codes: EXP inferred from experiment; IAGP association of genotype and phenotype

Genes annotated directly (4):
- RAG1 (recombination activating 1): EXP from CTD; IAGP from ClinVar; IAGP from OMIM; 22 more
- RAG2 (recombination activating 2): EXP from CTD; IAGP from OMIM; IAGP from ClinVar PMID:10777560; 17 more
- RBPJ (recombination signal binding protein for immunoglobulin kappa J region): IAGP from ClinVar PMID:15466160
- RSPH9 (radial spoke head component 9): IAGP from ClinVar PMID:19200523

Disease: combined cellular and humoral immune defects with granulomas
A combined immunodeficiency characterized by combined cellular and humoral deficiencies and multiple granulomas that has material basis in homozyous or compound heterozygous mutation in the RAG1 gene or the RAG2 gene on chromosome 11p12.
Identifier: DOID:0112253
Synonyms: CCHIDG; CID due to RAG 1/2 deficiency; combined immunodeficiency due to RAG 1/2 deficiency; combined immunodeficiency with granulomatosis; COMBINED IMMUNODEFICIENCY WITH SKIN GRANULOMAS
Parent terms: is a autosomal recessive disease; is a combined immunodeficiency; is a chronic granulomatous disease
